Set: MP:0001559 hyperglycemia
Species: Mus musculus
Database: Enrichr library MGI Mammalian Phenotype 2017
Set type: genes associated with a phenotype

Genes (83):
a, Adipoq, Adipor1, Adipor2, Adra1b, Afmid, Agpat2, Akt2, Aldh1b1, Alms1, Arfgef3, Bmal1, Bscl2, Cacna1e, Cav1, Cdk4, Clock, Col5a3, Cpe, Crh, Crtc1, Ctf1, Ctsb, Ctss, CTSV,
Dnajc3, Eif2ak3, Fgl1, Ghr, Glis3, Glo1, Hnf1a, Hprt1, Htr2c, Ide, Ildr2, INS, Insl5, Insr, Irs2, Ldlr, Lep, Lepr, Gck, Mc4r, Mfap2, Mgat4a, Mir375, Myd88, Ncoa3,
Neurod1, Nkx2-2, Npy1r, Oca2, Pck1, Pdcd1lg2, Pdx1, Pparg, Prkaa2, Pttg1, Rapgef3, Rbm4, Rbm4b, Rps6kb1, Sec61a1, Serpine1, Sgms1, Sh2b1, Sim1, Sirt3, Slc2a2, Slc2a4, Snap25, Sqstm1, Stxbp3,
Tgm2, THUMPD3-AS1, Tlr3, Trarg1, Trh, Trp53inp1, Wfs1, Wrn
